# negative regulation of isotype switching

Organism: Macaca mulatta
Source: Gene Ontology annotations
Aspect: biological process
Evidence codes: IEA electronic annotation

Any process that stops, prevents, or reduces the frequency, rate or extent of isotype switching.

Genes annotated directly (1):
- PARP3 (poly(ADP-ribose) polymerase family member 3): involved in, IEA

Identifier: GO:0045829
Synonyms: down regulation of isotype switching; down-regulation of isotype switching; downregulation of isotype switching; negative regulation of class switch recombination; negative regulation of class switching; negative regulation of isotype switch recombination
Parent terms: is a negative regulation of immunoglobulin production; is a negative regulation of immunoglobulin mediated immune response; is a regulation of isotype switching; is a negative regulation of DNA recombination; is a negative regulation of B cell activation; is a negative regulation of developmental process
Regulates: negatively regulates isotype switching
